Organism: Saccharomyces cerevisiae S288C
Source: Gene Ontology annotations
Aspect: molecular function
Evidence codes: IBA biological aspect of ancestor; IDA direct assay; IEA electronic annotation; IMP mutant phenotype; RCA reviewed computational analysis

Genes annotated directly (1):
- AMD1: enables, IDA PMID:2690949; IMP PMID:2690949; IEA; IBA; 1 more

GO term: AMP deaminase activity
Catalysis of the reaction: AMP + H2O = IMP + NH4+.
Identifier: GO:0003876
Synonyms: adenylate deaminase reaction
Parent terms: is a adenosine-phosphate deaminase activity
